Small_Intestine-intestinal tuft cell
Homo sapiens, Harmonizome dataset Tabula Sapiens Gene-Cell Associations

intestinal tuft cell from small intestine associated with CL_0019032 (Tabula Sapiens)

Set type: cell type
Association: gene-cell type associations by differential expression of gene across cell types
Measurement: gene expression by RNA-seq

Genes (100):
- SH2D6 (SH2 domain containing 6)
- TRPM5 (transient receptor potential cation channel subfamily M member 5)
- SH2D7 (SH2 domain containing 7)
- HTR3E (5-hydroxytryptamine receptor 3E)
- GNAT3 (G protein subunit alpha transducin 3)
- AVIL (advillin)
- HMX2 (H6 family homeobox 2)
- CCSER1 (coiled-coil serine rich protein 1)
- GRIN2B (glutamate ionotropic receptor NMDA type subunit 2B)
- KCNQ4 (potassium voltage-gated channel subfamily Q member 4)
- ST18 (ST18 C2H2C-type zinc finger transcription factor)
- B4GALNT4 (beta-1,4-N-acetyl-galactosaminyltransferase 4)
- TREH (trehalase)
- MATK (megakaryocyte-associated tyrosine kinase)
- DCLK2 (doublecortin like kinase 2)
- PSTPIP2 (proline-serine-threonine phosphatase interacting protein 2)
- BMX (BMX non-receptor tyrosine kinase)
- CNTN6 (contactin 6)
- GNG13 (G protein subunit gamma 13)
- TAS1R3 (taste 1 receptor member 3)
- PLCG2 (phospholipase C gamma 2)
- XKR9 (XK related 9)
- LY6H (lymphocyte antigen 6 family member H)
- POU2F3 (POU class 2 homeobox 3)
- GABRA4 (gamma-aminobutyric acid type A receptor subunit alpha4)
- HPGDS (hematopoietic prostaglandin D synthase)
- LRRC56 (leucine rich repeat containing 56)
- CHN2 (chimerin 2)
- HMX3 (H6 family homeobox 3)
- HTR3C (5-hydroxytryptamine receptor 3C)
- PTGS1 (prostaglandin-endoperoxide synthase 1)
- AOC1 (amine oxidase copper containing 1)
- ITPR2 (inositol 1,4,5-trisphosphate receptor type 2)
- HEPACAM2 (HEPACAM family member 2)
- LIPG (lipase G, endothelial type)
- HIP1R (huntingtin interacting protein 1 related)
- CSMD1 (CUB and Sushi multiple domains 1)
- IL17RB (interleukin 17 receptor B)
- GRK5 (G protein-coupled receptor kinase 5)
- MYO15B (myosin XVB)
- CALHM1 (calcium homeostasis modulator 1)
- CDHR2 (cadherin related family member 2)
- PTPRT (protein tyrosine phosphatase receptor type T)
- CCDC14 (coiled-coil domain containing 14)
- MYEOV (myeloma overexpressed)
- ATP2A3 (ATPase sarcoplasmic/endoplasmic reticulum Ca2+ transporting 3)
- CIART (circadian associated repressor of transcription)
- GFI1B (growth factor independent 1B transcriptional repressor)
- PIK3CG (phosphatidylinositol-4,5-bisphosphate 3-kinase catalytic subunit gamma)
- GPHRA (golgi pH regulator A)
- ANO7 (anoctamin 7)
- DEPDC7 (DEP domain containing 7)
- RASSF6 (Ras association domain family member 6)
- ALOX5 (arachidonate 5-lipoxygenase)
- SGSM1 (small G protein signaling modulator 1)
- MYO7B (myosin VIIB)
- CALML4 (calmodulin like 4)
- METTL24 (methyltransferase like 24)
- SPIB (Spi-B transcription factor)
- COL27A1 (collagen type XXVII alpha 1 chain)
- TMPRSS6 (transmembrane serine protease 6)
- INPP5B (inositol polyphosphate-5-phosphatase B)
- CSRNP2 (cysteine and serine rich nuclear protein 2)
- BAIAP2L2 (BAR/IMD domain containing adaptor protein 2 like 2)
- ALOX12B (arachidonate 12-lipoxygenase, 12R type)
- TRHDE (thyrotropin releasing hormone degrading enzyme)
- FGFR4 (fibroblast growth factor receptor 4)
- FARP2 (FERM, ARH/RhoGEF and pleckstrin domain protein 2)
- ARHGEF38 (Rho guanine nucleotide exchange factor 38)
- ANKRD18A (ankyrin repeat domain 18A)
- TLDC2 (TBC/LysM-associated domain containing 2)
- TMEM74B (transmembrane protein 74B)
- CEACAM19 (CEA cell adhesion molecule 19)
- KIT (KIT proto-oncogene, receptor tyrosine kinase)
- TBC1D32 (TBC1 domain family member 32)
- TLE4 (TLE family member 4, transcriptional corepressor)
- CHAD (chondroadherin)
- NAALADL1 (N-acetylated alpha-linked acidic dipeptidase like 1)
- ZNF608 (zinc finger protein 608)
- FAT3 (FAT atypical cadherin 3)
- HOXA3 (homeobox A3)
- ANXA13 (annexin A13)
- ADGRG6 (adhesion G protein-coupled receptor G6)
- RDM1 (RAD52 motif containing 1)
- DMGDH (dimethylglycine dehydrogenase)
- GABRP (gamma-aminobutyric acid type A receptor subunit pi)
- HCK (HCK proto-oncogene, Src family tyrosine kinase)
- VIL1 (villin 1)
- ALMS1 (ALMS1 centrosome and basal body associated protein)
- PLCB2 (phospholipase C beta 2)
- PTPRJ (protein tyrosine phosphatase receptor type J)
- NEURL1 (neuralized E3 ubiquitin protein ligase 1)
- TMEM198 (transmembrane protein 198)
- KBTBD12 (kelch repeat and BTB domain containing 12)
- GABRB1 (gamma-aminobutyric acid type A receptor subunit beta1)
- LIMD1 (LIM domain containing 1)
- KRTAP5-4 (keratin associated protein 5-4)
- GPR75-ASB3 (GPR75-ASB3 readthrough)
- OR2T33 (olfactory receptor family 2 subfamily T member 33)
- OR14A16 (olfactory receptor family 14 subfamily A member 16)
